Cancer-associated fibroblast, Breast, Breast Cancer
Homo sapiens, CellMarker 2.0

Papers: A single-cell and spatially resolved atlas of human breast cancers. Nature genetics 2021 (PMID 34493872)
Tissue: Breast
Condition: Breast Cancer

Marker genes (5):
- ACTA2 (actin alpha 2, smooth muscle): experiment (PMID 34493872)
- COL1A1 (collagen type I alpha 1 chain): experiment (PMID 34493872)
- PDGFRA (platelet derived growth factor receptor alpha): experiment (PMID 34493872)
- PDGFRB (platelet derived growth factor receptor beta): experiment (PMID 34493872)
- PDPN (podoplanin): experiment (PMID 34493872)
